Transcription factor: PROX1 (prospero homeobox 1)
Species: Homo sapiens
Database: ChEA3 tissue library, hematopoietic
Content: genes co-expressed with the factor in samples of this tissue

Co-expressed genes (300):
DCX, C14orf132, WI2-2221J1.1, TACC2, GNG4, SLC7A14, ATCAY, NMNAT2, SCN3B, ESRRG, SNAP91, GULP1, SYNPO2, FAM167A, MAP2, FAM163A, SSTR2, SYP, NEFM, KCNK10, GRIA2, TFAP2B, BMPR1A, GAP43, MAB21L2,
GREB1, PCDHA8, INA, PHYHIPL, KIAA0408, STMN2, MAB21L1, NSG2, SCRG1, SEMA6D, MARCHF11, TRIM67, NEFL, AC023274.6, CSRNP3, PIGR, DPYSL5, CHRM2, GNAO1, CNTFR, MOGAT3, TMEM108, CA5A, SMAD9, HMX1,
TAGLN3, PHF21B, L1CAM, HAND2, SLC18A3, NRCAM, SCG3, ADAMTS9, SOX11, PRELID1P2, CPLX2, RP5-944M2.4, ATP1A3, CH17-140K24.5, KIF5C, ELAVL3, VIP, ANK2, SLC29A4, ST8SIA2, INSM2, VSTM4, KCTD19, MDS2, CDK5R2,
FAM163B, SH2D3A, RGS5, HAMP, FARP1, PCDHB1, NPFFR1, NSG1, POPDC1, GLB1L3, DNAL1, MAPT, EML1, MYO15A, PRELP, ELAVL4, C2orf92, PHOX2B, TFAP4, CYP2B7P, ZNF793, SULT2A1, MYCN, BNIP3P28, RIMS2,
HRH3, TYRO3, GJC1, PCDHA10, TH, LGI1, CHGA, ADAMTS19, LASP1NB, SLC12A8, CELF3, PCDHA9, SAMD5, UNC13A, ERN2, DRAXIN, MKRN9P, MAPK8IP2, RERG, DACT3, CHST6, PHOX2A, MUC15, P2RX5-TAX1BP3, CTRC,
AKAP6, MOBP, TCF23, PLPPR5, RP11-229P13.2, DENND2A, IL17RD, RP11-617J18.1, NOS1, SHC3, ARHGAP8, ADAMTS4, RGPD5, PTPRN, IYD, YWHAQP5, SCRT2, ZNF382, KCNK3, AC016712.1, FBXO27, GHR, EFCAB12, FBXO48, LGR5,
PCDHB16, CPT1C, PLA2G4C, GGT6, SLITRK6, TPBGL, SLC28A2, STRA6, HMGB1P39, OR5AO1P, PRSS12, FOXP2, OTUD7B, ADAM29, FAM3A, INSRR, HAP1, RGS9, AC006328.9, Z97634.3, GTF2IRD1, CDON, CHST5, GPLD1, PLPP2,
PCDHB6, OPRD1, DRC3, TLCD2, SBK1, TBX3, HIF3A, TSPAN10, CDKL5, CNEP1R1, ZNF556, DISP2, ASB18, RP5-961K14.2, SYT1, KCNJ5, DDC, SCN1A, SRRM3, SYNPO2L, ITIH5, MGAT4C, PLPPR4, MACROD2, SCIN,
LIX1, RBP1, SLC1A6, COLEC12, HOXD9, RP11-111N20.4, DNAJC22, TMOD2, PRPH, AC073065.3, CTC-281F24.3, OLAH, RP11-703I16.2, CA14, HES2, ACBD7, ZBTB8B, CTC-543D15.1, FBLIM1, SCRT1, TLX2, GREM1, LHFPL5, MYH7B, CFAP221,
TSLIG3C, DOCK8-AS1, P2RX3, ZNF843, RBFOX3, CTD-2521M24.4, SHISA9, NALF1, LRRC74B, TMC7, MAST1, FER1L4, ITGA1, SLC6A20, RP11-307A17.2, AARD, DNM1P48, MANSC1, SCGN, KIR3DX1, RBM22P2, LINC03042, PRKN, WDR93, CHRNA3,
EML5, SLC6A4, OR7D2, USHBP1, RPS27P18, RP11-484L7.1, PCDHA4, CTNNA2, GTF2IRD2, NETO2, PGBD5, PDP2, ARPIN, WTIP, PLA2G4D, CHRNB4, AC009336.19, RIMBP2, ISLR2, RND1, CAMK2B, VGF, PPP1CB, KIRREL3, CRMP1,
PKD1L2, CNTN1, KIAA1549, PDE4C, FABP6, MARVELD3, AP4S1, SLC1A2, CPAMD8, CLVS2, PTGR2, RP11-597G23.1, PRR19, TRIM73, IGSF1, KCNE4, WDR17, SNTG1, MLLT11, MARCKSL1P2, ZNF483, EMP2, CCDC38, SNAP25, FITM2
